Organism: Mus musculus
Source: DoRothEA, low-confidence levels D and E
Confidence scale: A (highest, curated) to E (lowest, predicted from motifs or co-expression)

Confidence D, positive mode of regulation (15):
Klk1b24, Klk1, Klk1b9, Klk1b22, Klk1b3, Klk1b16, Klk1b5, Pck2, Klk1b8, Klk1b4, Klk1b26, Klk1b1, Klk1b21, Klk1b11, Klk1b27

Transcription factor: Srcap (Snf2-related CREBBP activator protein)
